# ADRA2A

Organism: Homo sapiens
Source: Harmonizome dataset Pathway Commons Protein-Protein Interactions
Set type: interacting protein
Association: protein-protein associations from low-throughput or high-throughput protein-protein interaction data
Measurement: association by data aggregation

adrenoceptor alpha 2A. Alpha-2-adrenergic receptors are members of the G protein-coupled receptor superfamily. They include 3 highly homologous subtypes: alpha2A, alpha2B, and alpha2C. These receptors have a critical role in regulating neurotransmitter release from sympathetic nerves and from adrenergic neurons in the central nervous system. Studies in mouse revealed that both the alpha2A and alpha2C subtypes were required for normal presynaptic control of transmitter release from sympathetic nerves in the heart and from central noradrenergic neurons; the alpha2A subtype inhibited transmitter release at high stimulation frequencies, whereas the alpha2C subtype modulated neurotransmission at lower levels of nerve activity. This gene encodes alpha2A subtype and it contains no introns in either its coding or untranslated sequences. [provided by RefSeq, Jul 2008] (NCBI Entrez Gene Database, 150)

Genes (40):
UCHL1, SNAP25, SNAP23, STX6, GNG13, VAMP2, VAMP3, GNAI2, GNG5, PSMD2, PPP1R9B, GNB5, GNG11, GNG10, GNG12, GNGT1, STX12, PRKCD, VTI1B, STX10, SNTA1, STX7, GNB1, GRK2, GNG2,
SNAP29, GNAI1, GNB4, GNG4, EIF2B1, GNB3, YWHAZ, GNG8, GNB2, ADRB1, GNG3, GNGT2, GNAO1, VAMP1, GNG7

Link: http://www.ncbi.nlm.nih.gov/gene/150
